Organism: Arabidopsis thaliana
Source: Gene Ontology annotations
Aspect: molecular function
Evidence codes: IBA biological aspect of ancestor

Genes annotated directly (1):
- AT5G13070 (MSF1-like family protein): enables, IBA

GO term: phosphatidic acid transfer activity
Removes a phosphatidic acid from a membrane or a monolayer lipid particle, transports it through the aqueous phase while protected in a hydrophobic pocket, and brings it to an acceptor membrane or lipid particle. Phosphatidic acid refers to a glycophospholipids with, in general, a saturated fatty acid bonded to carbon-1, an unsaturated fatty acid bonded to carbon-2, and a phosphate group bonded to carbon-3.
Identifier: GO:1990050
Synonyms: intermembrane PA transfer activity; phosphatidic acid carrier activity
Parent terms: is a phospholipid transfer activity
